# ADH1

Organism: Saccharomyces cerevisiae
Source: Enrichr library PPI Hub Proteins
Set type: proteins that physically interact with the named protein or belong to its complex
Resource: http://amp.pharm.mssm.edu/X2K

Genes (202):
ABP140, ADH3, AKR1, ALG12, ALR1, AOS1, APA1, APC5, APE2, APL4, APM4, ARO3, ARO9, ART5, ASC1, ASR1, ATG18, ATM1, BCH1, BCH2, BUB2, BUD7, CDC6, CDC60, CHS5,
CHS6, COQ2, COS7, CPR4, CRZ1, CTR86, CWC23, CYK3, DBP6, DDP1, DEF1, DEG1, DET1, DLD1, DSL1, DSS4, ECM1, ECM10, ELO3, EMP24, EMP47, ERP4, ESA1, FAR1, FAR11,
FIP1, FKS1, FSF1, FTH1, FUN19, GAA1, GCN1, GCN5, GDH1, GDH2, GEM1, GET2, GGC1, GND1, GPT2, GRH1, GRX4, GTT3, GYP1, HAL9, HCH1, HMG1, HMG2, HSC82, HTL1,
HXT4, ICE2, IES1, IES3, ILV3, INO80, ISW2, IXR1, KAE1, KEX2, KGD4, KHA1, KRE2, LAC1, LEM3, LEU1, LOS1, LSB3, LSB5, LSM4, MAD1, MAM3, MED7, MFT1, MIA40,
MKS1, MMM1, MOT1, MPA43, MRS4, MSN5, MYO4, NAM7, NCE102, NDC1, NHP6A, NMD4, NNF2, NOB1, NUP1, NUP188, NUP192, NUP2, OSH7, PDR12, PDR15, PEP12, PHM8, PHO87, PHO91,
PHR1, POR1, PRC1, PRM8, PSF2, PXL1, QCR7, RAD16, RAP1, RCO1, RGD2, RGP1, RLF2, RPA34, RPL1A, RPL5, RPM2, RRP5, RSC58, RTN1, SAW1, SBE2, SBP1, SEC1, SEC16,
SEC20, SEC22, SEC39, SEC7, SFB2, SHE9, SHO1, SIR2, SKT5, SLG1, SLN1, SLY41, SMI1, SNA2, SNT1, SNX3, SOP4, SPC2, SQS1, SRP1, SSK1, STM1, SUT1, SYS1, TAF4,
TCB3, TEF1, THP2, THS1, TIM50, TIP20, TRM44, TRX1, TRX2, TRX3, TVP23, UBP1, UBP14, UFE1, USE1, VID27, VPH1, VPS17, VPS3, VTC1, VTI1, WTM2, YCP4, YET1, YHM2,
YKT6, YME2
